Laminin G 1
Homo sapiens, Enrichr library Pfam Domains 2019

Set type: genes whose proteins contain a domain or belong to a family
Resource: https://pfam.xfam.org/

Genes (10):
- AGRN (agrin)
- CSPG4 (chondroitin sulfate proteoglycan 4)
- EGFLAM (EGF like, fibronectin type III and laminin G domains)
- GAS6 (growth arrest specific 6)
- HSPG2 (heparan sulfate proteoglycan 2)
- LAMA1 (laminin subunit alpha 1)
- LAMA2 (laminin subunit alpha 2)
- PROS1 (protein S)
- SHBG (sex hormone binding globulin)
- SLIT2 (slit guidance ligand 2)
